Relations of Homo sapiens SPANXN3 in curated interaction databases, through Pathway Commons

SPANXN3 interacts with AARSD1 (IntAct/BioGRID) [PMID 32296183]; APP (BioGRID) [PMID 21832049]; ARIH1 (IntAct/BioGRID) [PMID 26186194, 28514442, 33961781]; ATP6V1C2 (IntAct/BioGRID) [PMID 32296183]; BTRC (IntAct/BioGRID) [PMID 26186194, 28514442, 33961781]; CAVIN1 (IntAct/BioGRID) [PMID 32296183]; CEP70 (IntAct/BioGRID) [PMID 32296183]; CMSS1 (IntAct/BioGRID) [PMID 26186194, 28514442, 33961781]; CUL1 (IntAct/BioGRID) [PMID 28514442]; EHD1 (BioGRID) [PMID 26186194]; FAM217B (IntAct/BioGRID) [PMID 32296183]; FAM228A (IntAct/BioGRID) [PMID 32296183]; FBXW11 (IntAct/BioGRID) [PMID 26186194, 28514442, 33961781]; FBXW2 (IntAct/BioGRID) [PMID 26186194, 28514442, 33961781]; HAND2 (IntAct/BioGRID) [PMID 32296183]; IMPDH1 (BioGRID) [PMID 26186194]; MEOX2 (BioGRID) [PMID 32296183]; NEDD4 (BioGRID) [PMID 19953087]; PBX4 (IntAct/BioGRID) [PMID 32296183]; PCP2 (BioGRID) [PMID 33961781]; PTGES3L-AARSD1 (IntAct/BioGRID) [PMID 32296183]; RAD23A (BioGRID) [PMID 33961781]; SDCBP (IntAct/BioGRID) [PMID 32296183]; SP4 (IntAct/BioGRID) [PMID 32296183]; STAC3 (IntAct/BioGRID) [PMID 32296183].
SPANXN3 interacts with SUOX (IntAct/BioGRID) [PMID 26186194, 28514442, 33961781]; YAF2 (IntAct/BioGRID) [PMID 32296183]; ZNF143 (IntAct/BioGRID) [PMID 32296183]; ZNF76 (IntAct/BioGRID) [PMID 32296183].